Organism: Bos taurus
Source: Gene Ontology annotations
Aspect: biological process
Evidence codes: IBA biological aspect of ancestor; IEA electronic annotation; ISS sequence or structural similarity

Genes annotated directly (6):
- A0AAF6ZDH4: involved in, IEA
- BCL2L11 (BCL2 like 11): involved in, IEA
- BTG1 (BTG anti-proliferation factor 1): involved in, ISS
- STK17A (serine/threonine kinase 17a): involved in, IBA; IEA
- STK17B (serine/threonine kinase 17b): involved in, IBA; IEA
- TP63 (tumor protein p63): involved in, IEA

GO term: positive regulation of fibroblast apoptotic process
Any process that activates or increases the frequency, rate or extent of fibroblast apoptotic process.
Identifier: GO:2000271
Parent terms: is a positive regulation of apoptotic process; is a regulation of fibroblast apoptotic process
Regulates: positively regulates fibroblast apoptotic process
